Human papillomavirus type 40 early protein (gene: E7)
Homo sapiens, Enrichr library Virus-Host PPI P-HIPSTer 2020

Set type: human proteins that interact, or are predicted to interact, with a virus or viral protein
Resource: http://phipster.org/

Genes (38):
ARHGEF4, ATM, B2M, BRCA1, CD8A, CSNK2A1, DPPA5, EGFR, ELAVL1, EZR, FN1, GRB2, GSTP1, HNRNPK, ITGA4, MSN, PCBP2, PFAS, RAD23B, RB1, RBL1, RBL2, SMAD3, SQSTM1, SRC,
STAT3, SUMO1, SUMO2, TARS1, TP53, TRIM28, TXN, UBC, UBD, VARS1, VCAM1, YWHAQ, YWHAZ
